Organism: Mus musculus
Source: miEAA, miRWalk GO mature

microRNAs (9):
mmu-miR-149-5p mmu-miR-19b-3p mmu-miR-24-3p mmu-miR-297a-5p mmu-miR-30e-5p mmu-miR-340-5p mmu-miR-362-5p mmu-miR-541-5p mmu-miR-7b-5p

microRNA set: GO0004114 3 5 cyclic nucleotide phosphodiesterase activity
